# Azoospermia

Organism: Homo sapiens
Source: Harmonizome dataset DISEASES Text-mining Gene-Disease Association Evidence Scores 2025
Set type: disease
Association: gene-disease associations from automated text-mining of biomedical literature
Measurement: association by text-mining

A condition of suboptimal concentration of SPERMATOZOA in the ejaculated SEMEN to ensure successful FERTILIZATION of an OVUM. In humans, oligospermia is defined as a sperm count below 20 million per milliliter semen. (Experimental Factor Ontology, EFO_0000279)

Genes (1063):
DAZ1, DAZL, TEX11, USP9Y, SYCP3, PRM2, BPY2, SRY, CDY2A, AMH, CDY1, DAZ3, DAZ2, TNP1, BPY2B, BPY2C, DDX3Y, RBMY1A1, SYCE1, STRA8, TNP2, TEX101, MEIOB, HSFY1, TEX15,
CDY1B, ZMYND15, BOLL, DDX4, GNRH1, PRM1, KLHL10, CFTR, DMRT1, SOHLH1, SYCP1, STAG3, USP26, ZFY, ADGRG2, INSL3, C14orf39, SPATA16, NR5A1, PIWIL1, NANOS2, FSHB, MEI1, FSHR, TSPY1,
DDX25, AKAP4, SPO11, DAZ4, ADGRA3, CDY2B, GFRA1, TSSK6, PIWIL4, DPY19L2, M1AP, PRL, SHBG, NANOS3, SPATA22, SHOC1, MSH4, TDRD9, TEX14, PIWIL2, ZBTB16, SYCP2, DNAH1, AR, RNF212,
SPEM1, RPS4Y2, HFM1, HORMAD1, RAD21L1, PRDM9, ZFX, UTF1, TERB1, ACR, CATSPER1, REC8, SEPTIN12, TEX12, NR0B1, AKAP3, SYCE3, RBMY1D, SPINK2, YBX2, SUN5, DMC1, DNAH6, UTY, ODF1,
MCM8, ZPBP, CRISP1, MAJIN, NANOS1, KDM5D, SEMG1, SYCE2, MAGEB4, AURKC, TSSK4, TSSK2, SPATA3, EIF1AY, SOHLH2, SPACA1, PLCZ1, TAF7L, VCY, VCY1B, TERB2, GDNF, SOX9, HORMAD2, ANOS1,
CCDC169-SOHLH2, AMELY, LHCGR, PSMC3IP, PGK2, SPEF2, TDRD1, CYP11A1, CFAP43, TDRD7, CRISP2, ZSWIM7, DNAH17, BRDT, FANCM, CFAP44, TXNDC2, CAPZA3, TGIF2LY, LDHC, RXFP2, MCM9, TEX13A, AMELX, PMFBP1,
CLDN11, TEKT2, GAPDHS, PNLDC1, PANK2, TCP11, MOV10L1, QRICH2, RBMY1F, TSSK3, SHOX, REC114, MTHFR, CFAP69, RBMY1J, MSH5, POU5F1, FKBP6, SPACA4, STAR, SMC1B, HSD3B1, MAGEA4, SPATA25, PEX10,
HSD17B3, MCMDC2, CATSPER3, CREM, H1-6, SOX3, SEMG2, TDRD12, GCNA, ECM1, KITLG, TEKT1, EDDM3B, KIT, SLCO2A1, PRM3, TEX29, ACRV1, CYP17A1, RIMBP3, GNRHR, TTC21A, HENMT1, CYP19A1, ADAD2,
ROPN1L, WT1, BMP4, ESR1, RBMXL2, TDRD6, TDRD5, ACTL7A, ARMC2, AMHR2, TAF4B, IQCF1, MAEL, ID4, ACTB, GAPDH, SECISBP2, TMEM225, FSIP2, OAZ3, PIWIL3, KISS1, SOX30, CFAP47, HSF2,
H1-7, HSFY2, RPS4Y1, LRGUK, MEIOC, GDF9, PROKR2, KCTD19, MEST, CYP21A2, TSSK1B, IZUMO1, C22orf23, C1orf146, TTC29, GTSF1L, DNAH2, CATSPER2, RAD51AP2, SHCBP1L, SOX5, TEKT3, ALB, RHOXF2, TDRKH,
ETV5, PHF7, SPAG11B, PLK4, SLC26A8, KDM3A, TEX13B, BCL6B, RPL10L, SPATA6, BMP15, SMCP, TMSB4Y, DCAF12L1, FKBP10, EDDM3A, EPPIN, DNAH5, POMC, PANK1, PROK2, RNF17, SPA17, ART3, TEX38,
TSKS, FBXO43, DAZAP1, ESX1, PCNA, PANK3, CABS1, LIN28A, DICER1, CFAP65, AXDND1, ROPN1, DNMT3L, ACRBP, CATSPER4, RHOXF1, GALNTL5, TPPP2, CFAP58, DNAI1, PICK1, SPAG6, PRMT6, PRDM14, OR2W3,
CYP26B1, HSPA2, NANOG, MLH3, SNRPN, ZP3, FIGLA, ANKRD31, CEP135, MND1, UTP14C, INS, C19orf84, RBMY1B, VCX3A, GATA4, VCX3B, NXF2, NOBOX, KISS1R, STPG2, DDX3X, CLGN, DPPA3, ADAD1,
CASP3, H2BC1, IGF1, MEI4, SPESP1, FGF2, NXF2B, TSACC, MLH1, PCDH11Y, PXDNL, CDYL, DPEP3, CCDC42, AK7, GTSF1, THY1, FHL5, SPAG1, DNTT, SOX8, ESR2, GJA1, EGR4, TSPY4,
C20orf173, ITGA6, PDHA2, MTRR, KATNAL1, TEX13C, SPACA3, DRC4, PXDN, DNAH11, TACR3, TGIF2LX, FAM47C, PIP, SPATA17, FOXL2, WNT4, WFDC9, CHD7, DND1, SLC9A3, TXNDC8, TEX13D, KLK3, ZP4,
PRDM1, UCHL1, RBM44, DRC7, PPP1R36, TAC3, CFAP61, HSD3B2, NOA1, TMEM95, TGM4, HAUS7, CFAP70, PRSS37, SBF1, UBQLN3, LGALS3BP, TSGA10, PATE1, ZCCHC13, ODF2, RBMX2, TEKT4, SALL4, PRSS55,
VCX2, H3-4, ELSPBP1, CABYR, TOPAZ1, DNALI1, DROSHA, FKBPL, LEP, RSPH1, SIRPG, CCDC39, TP53, TJP1, CBY2, SPATA19, MGAM, TLE6, SRD5A2, NR1I2, H3C12, IGF2, TUBB8, POTEF, PLPPR3,
CLPP, H3-5, ZNF676, PLD6, LHX1, SI, CCDC40, SPATA4, NSMF, H3-3B, DEFB119, FSCN3, RSPH3, TMCO2, TFAP2C, SOX17, HSPA4L, RNF8, DNAI2, HSF2BP, PSMA8, ZP1, MAGEE2, TBL1Y, RSPO1,
H3C13, DRC5, ADAM2, INHBB, DZIP1, DNAH8, SPATS1, TBC1D20, OCLN, CEP112, DNAH10, PSMA3, RGS22, RAD51, TCP11L1, SPATA33, DEFB126, NEUROG3, TGFB1, SOX2, SPACA7, BCL2, LELP1, XRCC2, WBP2NL,
AFP, CLU, CCNA1, HOOK1, AGO2, FMR1, ADCY10, RNASE10, DNAJB13, FANCA, ZMYND10, DEPDC7, WFDC8, SPACA5B, BMP8B, DDX20, ACTRT2, SUN1, HSFX1, SPATC1L, PLCXD1, AKT1, TRIP13, UBE2B, CD9,
RHOXF2B, PABPC1, FGFR1, LMTK2, TKTL1, SPATC1, TEX30, DNMT3B, SELENON, FAM9C, LIF, PTGDS, PATL2, DNMT3A, FBXO47, GSG1, CCDC112, SERINC4, SPATA31E1, CCDC157, SCML2, RBMX, TSPAN33, GPX5, MCIDAS,
RASGRF1, SELENOV, CFAP157, HYDIN, CFAP54, IL6, ASB9, ZP2, GMNC, NPC2, CATSPERB, CST9L, SPATA12, TSPY2, CCDC54, CATSPERD, ASZ1, GPX3, PRR30, NME8, RSPH9, TSPYL1, PUM2, LRWD1, OOEP,
PANK4, TTLL9, CFAP206, RBM5, H4C6, PACRG, TNF, ERAL1, CTNNB1, WEE2, EGF, SPATA20, IL1B, H4C7, GTF2A1L, OR4C13, CXorf51A, DHH, SLC25A18, OR1I1, PTBP2, H2AC18, ENTPD6, GOLGA8F, RNF133,
SYCE1L, ANXA5, FAM9B, CATSPERZ, H2AC20, POU5F2, CLCN2, CCNB1, RSPH4A, DMRTB1, CPEB1, FGF9, GPX4, RFX2, BCAS2, NLRP5, MTR, SERPINA5, MTOR, DNMT1, CFAP100, NR6A1, PRKACG, GPX7, HS6ST1,
PIK3CB, SPRY4, DRC9, SPATA32, SPIDR, ALPP, BAX, C9orf153, GPX6, ZNF630, H2BC21, GSTM1, HSFX2, TXLNG, DEFB116, PIK3CD, GPX8, PIK3CG, KATNB1, ACE2, PIR, ARMC12, GPX2, NT5DC4, DHRS11,
HIPK4, TEX55, TMEM270, PRKACA, KLF4, CCT6B, MTMR2, PRDM7, ACTL7B, CAPN11, PRKACB, LCN6, PROP1, GMCL1, PIK3CA, SMAD9, SPAM1, EIF2B2, MYC, FASLG, LHX8, TAF7, SPAG9, SMAP2, CATSPERG,
FGF8, KHDC3L, CCNA2, DGCR8, VAMP7, TAF9B, BRCA2, OR6C65, CSTF2T, PABPC1L, ADAM32, ZCWPW1, ZAR1, H2BW1, IL17RD, CNTROB, CCNO, GTF2H3, TTLL5, CREB1, SPAG8, AKAP1, CFAP57, CXorf49B, RNF141,
SMC3, SGO2, HSD17B1, OR56A1, SPIN3, CTNS, SERPINE2, PLCXD3, DIAPH2, FANK1, IZUMO3, MAGEB6, SPATA46, TBP, SELENOP, SPZ1, RAD21, EQTN, RHCG, EXO1, UBR2, TEX19, WNK3, PRKX, TBL1X,
CXorf49, PIH1D2, OVCH2, XRCC1, MYBL1, PRSS21, IFT20, LYZL6, IL1A, MAMLD1, GOPC, LARS2, SMAP1, INHBA, EPRS1, ASCC3, STRC, DYNLL2, SRD5A1, DMRT2, SPRY3, UTP14A, RPS4X, TESK1, ZC3H11D,
CST9, NPAS2, FAM9A, TEX28, ITGB1, FAM47B, LRRC69, ZAN, SORD, WFDC11, POLG, PSME4, EIF2S3, LBR, ODF4, HSPA1L, BTBD18, PCDH11X, STON1-GTF2A1L, PARN, TEX261, SELENOH, HSP90AA1, BEND2, H2AX,
CXorf66, USP9X, CDC20, PEG10, ATM, CCDC187, CNDP2, OR6K6, TEX10, CTCF, EFCAB9, DRC2, HSD17B4, GTPBP6, DHX57, ESPL1, FGFR3, MAF, LHX3, POF1B, RLN1, CNTLN, DEFB118, CCDC38, BOD1L2,
RAD50, CASP9, KCNU1, DNAH12, MAST2, HSP90AB1, JUN, KRT18, PPCS, ZBED1, BRWD1, WDR90, ASMT, DAZAP2, WIPF3, ZNF165, RAI2, SCNN1B, SELENOT, SELENOW, FAM209A, DCAF17, CYP26A1, SPANXD, DLK1,
CFAP74, COASY, OVOL2, C1orf185, HSPA4, ENKUR, NLGN4Y, TEKT5, DNAH9, AKAP17A, OVGP1, CYCS, DNAAF4, SPATA18, CALB2, LHX9, ACTA2, CCDC144A, UPF2, BNC1, ZFPM2, HSF5, GPER1, ZPBP2, ELOVL2,
C2orf92, DNAAF5, SOX10, RNF216, TMPRSS2, MAPK3, CDH2, SLC34A2, OR4S1, GGT7, C16orf96, MAGEC3, CDC42BPA, MGAT4D, ACE, PTPRC, GSTM3, SEPTIN14, PAEP, TAS2R38, HESX1, SNRNP70, CRISP3, E2F1, C20orf144,
LY6K, DNAAF1, FN1, REN, CCER1, CCT8, LCN9, DHX37, TET1, PRAMEF12, PEG3, KIF17, CXorf65, SEPTIN4, CDK1, IL9R, NODAL, RBMY1E, LYLDT1, GPRC6A, PYGO2, FAM50B, LYSMD4, FLRT3, ZNF367,
STAB2, CDK2, FBXO30, SPATA6L, CTCFL, BRCA1, MAGEA9, PRSS48, ACTL10, DYNLL1, SWSAP1, FGF13, OVOL1, SERPINB8, DHRSX, TSPYL2, SPINT3, RNF138, DDX5, ATG7, PLAGL1, NLRP14, RSPH6A, CCDC89, KDM6A,
AGBL5, CXCL8, TSN, MEIG1, PDE3A, CATSPERT, TRIM71, CASP8, PYM1, TESMIN, POU3F1, KRTAP3-2, SLC2A14, MRGPRF, RMND1, ARL4A, HOXA10, HMGB4, CCDC90B, GDF3, TSC22D3, TRIM8, RBMXL3, CFAP97D1, HLA-DRA,
DMRT3, TMEM215, ZBTB40, CCND1, ALPL, ASMTL, PPP2R3B, TMCO5A, TEX53, CHP1, STK31, MEIKIN, ARMCX4, TUSC1, DNASE1, LTF, CATSPERE, SPAG4, IL10, CST8, MAGEA8, CEP131, SUN3, GLI3, HPGDS,
C22orf42, DYDC1, ZNF749, IFT140, CETN1, DMRTC2, FANCI, RBM46, B2M, FUT4, MYH11, TXNRD3, GATA1, TERF1, CIB4, CCT7, SLX4, RARA, SPACA5, SPATA31A5, CLPX, FAM81B, XKR3, HSPA1B, SETX,
SPAG16, RET, DCXR, FST, IGSF11, ADAM29, SPANXN1, PALD1, NUPR2, MFSD6L, LCN8, KIAA1210, INHA, GOLGA6L6, PUDP, ZNF865, ERCC1, UBE3A, SIRT1, SPOCD1, CCK, LRRC36, TAF12, CCDC73, GSTP1,
ATP1A4, EPS8, AZGP1, TBC1D21, SCAPER, NFIX, ACSBG2, DHX36, KIF2C, ALKBH5, ABLIM1, RARG, LIMK2, ZMYM3, SPAG11A, EPSTI1, C9orf57, CFAP221, SPINK13, FANCD2, DMPK, PPP1CC, H1-0, NOSTRIN, PRORP,
CCDC169, SBF2, SEMA3A, PDE5A, KDM5C, ATF7IP, LRRC63, TEX36, NEURL4, FMR1NB, FOXO1, STARD9, LYPLA2, FAM131C, PGR, MRPS22, AKR1C3, KIRREL3, AK1, SLC9C1, RBFOX2, TGFB3, RANBP1, ANAPC10, CYP11B1,
IFNG, TRH, CCNL2, ELAVL1, FBXO34, CD34, SLCO6A1, SOX13, ACTL9, PNPLA5, OIP5, SPANXA1, CLDN3
